Organism: Homo sapiens
Source: miEAA, TransmiR Transcription factors precursor

microRNAs (5):
hsa-mir-12136, hsa-mir-4477a, hsa-mir-4737, hsa-mir-8075, hsa-mir-8089

microRNA set: CRY1
